Set: abnormal nmda-mediated synaptic currents
Species: Mus musculus (genes given as human orthologs)
Database: Harmonizome dataset MPO Gene-Phenotype Associations
Description: change in the measured amplitude, current density or duration of response to stimulation of NMDA receptors (Mammalian Phenotype Ontology, MP_0002888)
Link: http://www.informatics.jax.org/searches/Phat.cgi?id=MP:0002888
Set type: phenotype
Association: gene-phenotype associations from phenotyping studies of knockout mice
Measurement: association by various assays depending on phenotype

Genes (18):
- CACNB3 (calcium voltage-gated channel auxiliary subunit beta 3)
- DAPK1 (death associated protein kinase 1)
- DLG4 (discs large MAGUK scaffold protein 4)
- DLGAP3 (DLG associated protein 3)
- EPS8 (EGFR pathway substrate 8, signaling adaptor)
- FABP7 (fatty acid binding protein 7)
- FOSB (FosB proto-oncogene, AP-1 transcription factor subunit)
- GRIN1 (glutamate ionotropic receptor NMDA type subunit 1)
- GRIN2A (glutamate ionotropic receptor NMDA type subunit 2A)
- GRIN2B (glutamate ionotropic receptor NMDA type subunit 2B)
- GRIN2C (glutamate ionotropic receptor NMDA type subunit 2C)
- KIF17 (kinesin family member 17)
- MAPK8IP1 (mitogen-activated protein kinase 8 interacting protein 1)
- MAPK8IP2 (mitogen-activated protein kinase 8 interacting protein 2)
- SERPINE2 (serpin family E member 2)
- SHANK3 (SH3 and multiple ankyrin repeat domains 3)
- SLC6A9 (solute carrier family 6 member 9)
- WASF1 (WASP family member 1)
